GO term: actin filament-based process
Species: Saccharomyces cerevisiae S288C
Database: Gene Ontology annotations
Description: Any cellular process that depends upon or alters the actin cytoskeleton, that part of the cytoskeleton comprising actin filaments and their associated proteins.
Identifier: GO:0030029
Parent terms: is a cellular process
Child terms with annotated genes: actin cytoskeleton organization (131); actin filament-based movement (5); actin filament severing (5)
Aspect: biological process
Evidence codes: IEA electronic annotation; IGI genetic interaction; IMP mutant phenotype

Genes annotated directly (3):
- SAC3 (Sac3p): involved in, IGI with ACT1 PMID:2656401
- VPS52 (Vps52p): involved in, IMP PMID:9153752
- AIP1 (Aip1p): involved in, IEA

Further genes annotated to more specific terms (133):
- AVO1 (Avo1p)
- SUR7 (Sur7p)
- MYO5 (myosin 5)
- GVP36 (Gvp36p)
- SHS1 (septin SHS1)
- AFR1 (Afr1p)
- EDE1 (Ede1p)
- AIM3 (Aim3p)
- SHE4 (She4p)
- SIW14 (putative tyrosine protein phosphatase SIW14)
- STT4 (1-phosphatidylinositol 4-kinase STT4)
- TWF1 (twinfilin TWF1)
- CAP2 (F-actin-capping protein subunit beta)
- GRX3 (monothiol glutaredoxin GRX3)
- GEA2 (Arf family guanine nucleotide exchange factor GEA2)
- AIP5 (Aip5p)
- ARP3 (actin-related protein 3)
- ACF2 (endo-1,3(4)-beta-glucanase)
- ENT4 (Ent4p)
- BIT61 (Bit61p)
- RGD1 (GTPase-activating protein RGD1)
- AKL1 (serine/threonine protein kinase AKL1)
- SLM2 (phosphatidylinositol 4,5-bisphosphate-binding protein)
- HOF1 (formin-binding protein HOF1)
- RHO2 (Rho family GTPase RHO2)
- MSS4 (1-phosphatidylinositol-4-phosphate 5-kinase)
- SWF1 (palmitoyltransferase SWF1)
- GCS1 (GTPase-activating protein GCS1)
- ARP2 (actin-related protein 2)
- MYO2 (myosin 2)
- CHS2 (chitin synthase CHS2)
- TPM2 (tropomyosin TPM2)
- RAX2 (Rax2p)
- END3 (End3p)
- CDC12 (septin CDC12)
- BNI4 (Bni4p)
- BOI2 (Boi2p)
- SLA2 (Sla2p)
- TSC11 (TORC2 complex subunit TSC11)
- CBK1 (serine/threonine protein kinase CBK1)
- MLC1 (Mlc1p)
- RHO4 (Rho family GTPase RHO4)
- PAN1 (actin cytoskeleton-regulatory complex protein PAN1)
- SPA2 (Spa2p)
- BNI5 (Bni5p)
- MLF3 (Mlf3p)
- LRG1 (GTPase-activating protein LRG1)
- MYO3 (myosin 3)
- BOI1 (Boi1p)
- ARC40 (Arc40p)
- ENT2 (epsin)
- RVS167 (amphiphysin)
- FMP45 (Fmp45p)
- RHO1 (Rho family GTPase RHO1)
- TPM1 (tropomyosin TPM1)
- BUD6 (formin-mediated actin nucleation enhancer)
- MYO4 (myosin 4)
- RHO5 (Rho family GTPase RHO5)
- VPS1 (dynamin-like GTPase VPS1)
- LSB5 (Lsb5p)
- ARC18 (Arc18p)
- BNI1 (formin BNI1)
- SLG1 (Slg1p)
- CDC42 (Rho family GTPase CDC42)
- ASK10 (Ask10p)
- AGE1 (GTPase-activating protein AGE1)
- PRK1 (serine/threonine protein kinase PRK1)
- SLA1 (cytoskeletal protein-binding protein SLA1)
- VHS2 (Vhs2p)
- TOR2 (phosphatidylinositol kinase-related protein kinase TOR2)
- ARC15 (Arc15p)
- ARK1 (serine/threonine protein kinase ARK1)
- SCD5 (Scd5p)
- ENT3 (Ent3p)
- LMO1 (Lmo1p)
- ARF3 (Arf family GTPase ARF3)
- RHO3 (Rho family GTPase RHO3)
- COF1 (cofilin)
- ABP1 (Abp1p)
- TEF1 (translation elongation factor EF-1 alpha)
- BNR1 (formin BNR1)
- SPR28 (septin SPR28)
- YER158C (uncharacterized protein)
- IQG1 (Iqg1p)
- LAS17 (actin-binding protein LAS17)
- YSC84 (Ysc84p)
- SFK1 (Sfk1p)
- AIM21 (Aim21p)
- PLP2 (Plp2p)
- AIM7 (Aim7p)
- ARC19 (Arc19p)
- ACT1 (actin)
- YNL194C (uncharacterized protein)
- TEF2 (translation elongation factor EF-1 alpha)
- ROT1 (Rot1p)
- MSB3 (Rab GTPase-activating protein MSB3)
- CRN1 (coronin)
- ARC35 (Arc35p)
- MLC2 (Mlc2p)
- RGA1 (GTPase-activating protein RGA1)
- BZZ1 (Bzz1p)
- CDC11 (septin CDC11)
- MYO1 (myosin 1)
- SAC6 (fimbrin)
- BIL1 (Bil1p)
- ZIP1 (Zip1p)
- PBS2 (mitogen-activated protein kinase kinase PBS2)
- GID12 (Gid12p)
- RDI1 (Rdi1p)
- SCP1 (Scp1p)
- PFY1 (profilin)
- PEA2 (Pea2p)
- SRV2 (adenylate cyclase-binding protein)
- CHC1 (clathrin heavy chain)
- CAP1 (Cap1p)
- WHI2 (Whi2p)
- AVO2 (Avo2p)
- BUD14 (protein phosphatase regulator BUD14)
- RGC1 (Rgc1p)
- ENT5 (Ent5p)
- MSB4 (Rab GTPase-activating protein MSB4)
- RVS161 (amphiphysin-like protein RVS161)
- GEA1 (Arf family guanine nucleotide exchange factor GEA1)
- ENT1 (epsin)
- LST8 (TOR complex subunit LST8)
- LSB3 (Lsb3p)
- GRX4 (monothiol glutaredoxin GRX4)
- LDB17 (Ldb17p)
- BBC1 (Bbc1p)
- CMD1 (calmodulin)
- BEM2 (GTPase-activating protein BEM2)
- SLM1 (phosphatidylinositol 4,5-bisphosphate-binding protein)
- SYP1 (Syp1p)
